# tympanosclerosis

Organism: Xenopus laevis
Source: Alliance of Genome Resources disease annotations
Evidence codes: IEA electronic annotation

The formation of dense connective tissue in the TYMPANIC MEMBRANE that does not necessarily cause or lead to loss of hearing.

Associated genes (5):
- cat.3.S (catalase, gene 3 S homeolog): marker via orthology, IEA based on CAT (Hsa)
- cat.2.L (catalase, gene 2 L homeolog): marker via orthology, IEA based on CAT (Hsa)
- cat.3.L (catalase, gene 3 L homeolog): marker via orthology, IEA based on CAT (Hsa)
- cat.2.S (catalase, gene 2 S homeolog): marker via orthology, IEA based on CAT (Hsa)
- cat.L (catalase, gene 1 L homeolog): marker via orthology, IEA based on CAT (Hsa)

Identifier: DOID:1214
Synonyms: intratympanic tympanosclerosis; myringoscleroses; myringosclerosis; tympanic calcification; tympanoscleroses
Parent terms: is a auditory system disease; is a tympanic membrane disease
